Organism: Homo sapiens
Source: Enrichr library GWAS Catalog 2025
Set type: genes mapped to variants associated with a trait
Resource: https://www.ebi.ac.uk/gwas

Genes (54):
- SOX11 (SRY-box transcription factor 11)
- ETV5 (ETS variant transcription factor 5)
- ERBB4 (erb-b2 receptor tyrosine kinase 4)
- INO80E (INO80 complex subunit E)
- CALCR (calcitonin receptor)
- FAIM2 (Fas apoptotic inhibitory molecule 2)
- RASA2 (RAS p21 protein activator 2)
- FUBP1 (far upstream element binding protein 1)
- HNF4G (hepatocyte nuclear factor 4 gamma)
- TOMM40 (translocase of outer mitochondrial membrane 40)
- MAP2K5 (mitogen-activated protein kinase kinase 5)
- ADCY3 (adenylate cyclase 3)
- TFAP2B (transcription factor AP-2 beta)
- BDNF (brain derived neurotrophic factor)
- GNAT2 (G protein subunit alpha transducin 2)
- PRKN (parkin RBR E3 ubiquitin protein ligase)
- CCDC39 (coiled-coil domain 39 molecular ruler complex subunit)
- NEGR1 (neuronal growth regulator 1)
- ADPGK (ADP dependent glucokinase)
- GPR139 (G protein-coupled receptor 139)
- PATJ (PATJ crumbs cell polarity complex component)
- KAT8 (lysine acetyltransferase 8)
- SEC16B (SEC16 homolog B, endoplasmic reticulum export factor)
- OLFM4 (olfactomedin 4)
- NOVA1 (NOVA alternative splicing regulator 1)
- SLC39A8 (solute carrier family 39 member 8)
- LINGO2 (leucine rich repeat and Ig domain containing 2)
- QPCTL (glutaminyl-peptide cyclotransferase like)
- FTO (FTO alpha-ketoglutarate dependent dioxygenase)
- NT5C2 (5'-nucleotidase, cytosolic II)
- FIGN (fidgetin, microtubule severing factor)
- TCF7L2 (transcription factor 7 like 2)
- NXPE2 (neurexophilin and PC-esterase domain family member 2)
- CADM2 (cell adhesion molecule 2)
- HIP1 (huntingtin interacting protein 1)
- ATP2A1 (ATPase sarcoplasmic/endoplasmic reticulum Ca2+ transporting 1)
- POC5 (POC5 centriolar protein)
- KCTD15 (potassium channel tetramerization domain containing 15)
- ZFP64 (ZFP64 zinc finger protein)
- TMEM18 (transmembrane protein 18)
- ILRUN (inflammation and lipid regulator with UBA-like and NBR1-like domains)
- NRXN3 (neurexin 3)
- NAV1 (neuron navigator 1)
- GNPDA2 (glucosamine-6-phosphate deaminase 2)
- CIB4 (calcium and integrin binding family member 4)
- MC4R (melanocortin 4 receptor)
- TLR4 (toll like receptor 4)
- FHIT (fragile histidine triad diadenosine triphosphatase)
- MTCH2 (mitochondrial carrier 2)
- SBK1 (SH3 domain binding kinase 1)
- EPHA3 (EPH receptor A3)
- GRP (gastrin releasing peptide)
- IRS1 (insulin receptor substrate 1)
- ZC3H4 (zinc finger CCCH-type containing 4)

Gene set: BMI IN NON-SMOKERS
